Organism: Drosophila melanogaster
Source: FlyEnrichr library GO Biological Process GeneRIF Predicted zscore
Set type: genes predicted for the term from their co-expression with genes already linked to it

Genes (83):
- 18w (18 wheeler)
- 5-HT2B (5-hydroxytryptamine (serotonin) receptor 2B)
- Ace (Acetylcholine esterase)
- AGO1 (Argonaute-1)
- aPKC (atypical protein kinase C)
- Appl (beta amyloid protein precursor-like)
- bchs (blue cheese)
- beta-Spec (beta Spectrin)
- Blimp-1 (Blimp-1)
- brp (bruchpilot)
- CadN (Cadherin-N)
- Cadps (Calcium-dependent secretion activator)
- CaMKII (Calcium/calmodulin-dependent protein kinase II)
- CASK (CASK)
- chn (charlatan)
- Cirl (Calcium-independent receptor for alpha-latrotoxin)
- Cow (Carrier of Wingless)
- cpo (couch potato)
- Dad (Daughters against dpp)
- dally (division abnormally delayed)
- dlg1 (discs large 1)
- Dys (Dystrophin)
- EcR (Ecdysone receptor)
- Egfr (Epidermal growth factor receptor)
- elav (embryonic lethal abnormal vision)
- elB (elbow B)
- Eph (Eph receptor tyrosine kinase)
- esn (espinas)
- ewg (erect wing)
- Fas3 (Fasciclin 3)
- fred (friend of echinoid)
- futsch (futsch)
- fz2 (frizzled 2)
- Galphao (G protein alpha subunit o)
- heph (hephaestus)
- Hs3st-A (Heparan sulfate 3-O sulfotransferase-A)
- Lar (Leukocyte-antigen-related-like)
- Lrrk (Leucine-rich repeat kinase)
- mbl (muscleblind)
- mGluR (metabotropic Glutamate Receptor)
- Nep3 (Neprilysin 3)
- Nf1 (Neurofibromin 1)
- noc (no ocelli)
- norpA (no receptor potential A)
- Nrg (Neuroglian)
- Nrx-1 (Neurexin 1)
- Nrx-IV (Neurexin IV)
- nSyb (neuronal Synaptobrevin)
- Octalpha2R (alpha2-adrenergic-like octopamine receptor)
- pan (pangolin)
- Pcf11 (Pcf11 cleavage and polyadenylation factor subunit)
- PKD (Protein Kinase D)
- Pkn (Protein kinase N)
- Plc21C (Phospholipase C at 21C)
- PlexB (Plexin B)
- Pur-alpha (Purine-rich binding protein-alpha)
- rdgB (retinal degeneration B)
- rg (rugose)
- RhoGAPp190 (Rho GTPase activating protein p190)
- rut (rutabaga)
- sano (serrano)
- Schip1 (Schwannomin interacting protein 1)
- sdt (stardust)
- Sema1a (Semaphorin 1a)
- Sema2b (Semaphorin 2b)
- sgg (shaggy)
- Shal (Shaker cognate l)
- sick (sickie)
- Sik2 (Salt-inducible kinase 2)
- sns (sticks and stones)
- Sxl (Sex lethal)
- Syn (Synapsin)
- Syt1 (Synaptotagmin 1)
- Syt4 (Synaptotagmin 4)
- Ten-a (Tenascin accessory)
- ths (thisbe)
- toy (twin of eyeless)
- unc-104 (uncoordinated-104)
- unc-13 (unc-13)
- vari (varicose)
- wit (wishful thinking)
- wnd (wallenda)
- Zyx (Zyxin)

Gene set: regulation of BMP signaling pathway (GO:0030510)
